Organism: Homo sapiens
Source: Enrichr library Orphanet Augmented 2021
Set type: genes associated with a disease
Resource: http://www.orphadata.org/

Genes (102):
BEST1, MROH7, PPIAL4G, ZEB2, MEFV, SIGLEC8, LILRB4, SLC35E3, CLEC1A, WDPCP, IGSF6, ITGAX, ACOT11, PLXDC2, ADAMTSL3, MS4A7, CSF2RA, ABCA9, FCGR3A, HAVCR2, BAZ2B, CREBRF, CLN5, OR7E94P, FGD2,
GPR34, CCDC30, GDPGP1, SDCCAG8, AMY2B, CCDC122, FGL2, MSR1, PLA2G7, ZC3H6, CLEC4E, MS4A6A, ZNF366, CSF3R, SLC24A4, CLEC7A, KCNJ2, ENTPD1, ZBTB20, CYB5R4, FCGR2A, MPEG1, ZNF471, HNRNPA1P54, PHACTR1,
LRRC25, VSIG4, ZNF383, TNFSF13B, RASGRP3, APOL4, CYSLTR1, PLEKHA3, LMOD3, ZNF506, ZNF333, KCNE1, GPR155, KCNJ15, MYLK3, KCNJ5, KLRD1, SLC11A1, ZNF844, C5AR2, BTBD9, GPR82, ATP9B, N4BP2L2, PECAM1,
RASGEF1B, P2RY13, CPM, LILRB5, SOD2, TOGARAM2, LILRA5, FAM228B, SLC8A1, FCAR, CD93, PRRG3, SCIMP, LILRA6, LST1, GGTA1P, CSF1R, P2RX7, XAF1, CFLAR, KCNMB1, NAIP, CD163, C5AR1, ASAH1,
CD84, MNDA

Set: Andersen-Tawil syndrome ORPHA:37553
